GO term: GDP phosphatase activity
Species: Drosophila melanogaster
Database: Gene Ontology annotations
Description: Catalysis of the reaction: GDP + H2O = GMP + phosphate.
Identifier: GO:0004382
Synonyms: guanosine diphosphatase activity; guanosine-diphosphatase activity
Parent terms: is a nucleoside diphosphate phosphatase activity
Aspect: molecular function
Evidence codes: IBA biological aspect of ancestor; IDA direct assay; IEA electronic annotation

Genes annotated directly (2):
- CG5276 (uncharacterized protein): enables, IBA
- NTPase (NTPase): enables, IDA PMID:19467631; IEA; IBA
